Compounds and their targets, Probes & Drugs
Organism: Homo sapiens

PD004931: F10 (biochemical pActivity 8.0)
RPR-132747: F10 (biochemical pActivity 8.07)
PD004705: F10 (biochemical pActivity 8.1)
PD004956: F10 (biochemical pActivity 8.22)
PhSO2-Gly-(Me-Gly)-Arg-(2-thiazole): F10 (biochemical pActivity 8.22)
PD005022: F10 (biochemical pActivity 8.26)
R-1663: F10 (biochemical pActivity 8.29)
RPR-208944: F10 (biochemical pActivity 8.52)
PD004838: F10 (biochemical pActivity 8.52); F2 (biochemical pActivity 7.7)
PD004934: F10 (biochemical pActivity 8.73; cellular pActivity 7.85)
Zk-806450: F10 (biochemical pActivity 8.8); PRSS1 (biochemical pActivity 7.4); F2 (biochemical pActivity 7.4)
PD004348: F10 (biochemical pActivity 8.81; cellular pActivity 6.58)
PD004676: F10 (biochemical pActivity 8.82)
EMD-503982: F10 (biochemical pActivity 8.98)
PD121151: F10 (biochemical pActivity 9.3)
PD004675: F10 (biochemical pActivity 9.37); F2 (biochemical pActivity 5.12)
PD168261: F10 (covalent; biochemical pActivity 5.56); F7 (covalent; biochemical pActivity 6.15); F2 (covalent; biochemical pActivity 4.55)
PD140474: F10 (covalent; biochemical pActivity 5.68); F7 (covalent; biochemical pActivity 5.84); F2 (covalent; biochemical pActivity 4.22)
PD168285: F10 (covalent; biochemical pActivity 5.74); F7 (covalent; biochemical pActivity 5.25); F2 (covalent)
PD168271: F10 (covalent; biochemical pActivity 5.9); F2 (covalent; biochemical pActivity 5.3); F7 (covalent; biochemical pActivity 5.5)
PD168246: F10 (covalent; biochemical pActivity 5.99); F7 (covalent; biochemical pActivity 6.15); F2 (covalent; biochemical pActivity 6.36)
PD168257: F10 (covalent; biochemical pActivity 6.11); F2 (covalent; biochemical pActivity 5.62); F7 (covalent; biochemical pActivity 5.71)
PD168289: F10 (covalent; biochemical pActivity 6.21); F7 (covalent; biochemical pActivity 6.17); F2 (covalent; biochemical pActivity 5.47)
PD168263: F10 (covalent; biochemical pActivity 6.3); F2 (covalent; biochemical pActivity 5.2); F7 (covalent; biochemical pActivity 5.81)
PD140470: F10 (covalent; biochemical pActivity 6.42); F7 (covalent; biochemical pActivity 6.52); F2 (covalent; biochemical pActivity 4.71)
PD168287: F10 (covalent; biochemical pActivity 6.51); F7 (covalent; biochemical pActivity 5.82); F2 (covalent; biochemical pActivity 5.0)
PD140480: F10 (covalent; biochemical pActivity 6.6); F2 (covalent; biochemical pActivity 4.82); F7 (covalent; biochemical pActivity 6.7)
PD168255: F10 (covalent; biochemical pActivity 6.62); F7 (covalent; biochemical pActivity 6.96); F2 (covalent; biochemical pActivity 7.4)
PD140472: F10 (covalent; biochemical pActivity 6.68); F7 (covalent; biochemical pActivity 6.52); F2 (covalent)
PD140494: F10 (covalent; biochemical pActivity 7.57); F2 (covalent; biochemical pActivity 5.4); F7 (covalent; biochemical pActivity 7.38)
SIMETHICONE: F10 (inhibitor)
APIXABAN: F10 (inhibitor; biochemical pActivity 10.1; drug target); F2 (biochemical pActivity 5.51); SLC29A1 (biochemical pActivity 4.58)
FONDAPARINUX: F10 (inhibitor; biochemical pActivity 7.0); SERPINC1 (activator, potentiator; biochemical pActivity 7.49; drug target)
TANOGITRAN: F10 (inhibitor; biochemical pActivity 7.58); F2 (biochemical pActivity 8.57)
JTV 803: F10 (inhibitor; biochemical pActivity 7.72)
LY-517717: F10 (inhibitor; biochemical pActivity 8.34)
GW-813893: F10 (inhibitor; biochemical pActivity 8.4); KLKB1 (biochemical pActivity 4.8); F2 (biochemical pActivity 6.43)
ERIBAXABAN: F10 (inhibitor; biochemical pActivity 9.24)
EDOXABAN: F10 (inhibitor; biochemical pActivity 9.25; drug target); F5 (biochemical pActivity 8.53); F2 (biochemical pActivity 5.22)
zifaxaban: F10 (inhibitor; biochemical pActivity 9.3)
